proteoglycan biosynthetic process (GO:0030166)
Homo sapiens, miEAA, GO Annotations indirect mature

microRNAs (336):
hsa-miR-6832-5p, hsa-miR-548h-3p, hsa-miR-218-2-3p, hsa-miR-1305, hsa-miR-519e-5p, hsa-miR-6825-5p, hsa-miR-211-3p, hsa-miR-548bb-3p, hsa-miR-3620-5p, hsa-miR-4421, hsa-miR-10a-3p, hsa-miR-6808-5p, hsa-miR-3177-5p, hsa-miR-6880-5p, hsa-miR-1825, hsa-miR-4649-3p, hsa-miR-6510-5p, hsa-let-7d-3p, hsa-miR-6787-3p, hsa-miR-5580-3p, hsa-miR-6865-3p, hsa-miR-627-3p, hsa-miR-1587, hsa-miR-539-5p, hsa-miR-122-5p,
hsa-miR-6780a-5p, hsa-miR-490-5p, hsa-miR-7160-5p, hsa-miR-106b-5p, hsa-miR-3978, hsa-miR-377-5p, hsa-miR-6513-5p, hsa-miR-548ap-3p, hsa-miR-6729-3p, hsa-miR-567, hsa-miR-147a, hsa-miR-3612, hsa-miR-4722-3p, hsa-miR-2276-5p, hsa-miR-548ac, hsa-miR-153-5p, hsa-miR-1238-3p, hsa-miR-4307, hsa-miR-181c-5p, hsa-miR-4533, hsa-miR-1277-5p, hsa-miR-4668-3p, hsa-miR-576-5p, hsa-miR-7845-5p, hsa-miR-1976,
hsa-miR-485-5p, hsa-miR-6840-3p, hsa-miR-124-5p, hsa-miR-4257, hsa-miR-1910-3p, hsa-miR-181a-5p, hsa-miR-128-3p, hsa-miR-24-3p, hsa-miR-519d-5p, hsa-miR-130b-3p, hsa-miR-148b-3p, hsa-miR-767-5p, hsa-miR-3689d, hsa-miR-6895-3p, hsa-miR-6788-5p, hsa-miR-100-3p, hsa-miR-6747-3p, hsa-miR-6800-3p, hsa-miR-3689b-3p, hsa-miR-4722-5p, hsa-miR-657, hsa-miR-6086, hsa-miR-3620-3p, hsa-miR-21-5p, hsa-miR-410-3p,
hsa-miR-8085, hsa-miR-411-5p, hsa-miR-4644, hsa-miR-4768-3p, hsa-miR-6514-3p, hsa-let-7i-5p, hsa-miR-1304-3p, hsa-miR-6736-3p, hsa-miR-6783-5p, hsa-miR-6893-5p, hsa-miR-548aa, hsa-miR-4273, hsa-miR-18a-3p, hsa-miR-190b-5p, hsa-miR-4686, hsa-miR-642a-5p, hsa-miR-17-5p, hsa-miR-940, hsa-miR-129-5p, hsa-miR-199b-5p, hsa-miR-574-5p, hsa-miR-26b-5p, hsa-miR-6715a-3p, hsa-miR-299-3p, hsa-miR-4284,
hsa-miR-7159-5p, hsa-miR-29b-2-5p, hsa-miR-7110-3p, hsa-miR-7977, hsa-miR-593-3p, hsa-miR-125b-1-3p, hsa-miR-519d-3p, hsa-miR-32-5p, hsa-miR-126-5p, hsa-miR-302d-5p, hsa-miR-6818-3p, hsa-miR-214-5p, hsa-miR-3156-5p, hsa-miR-124-3p, hsa-miR-1304-5p, hsa-miR-6516-5p, hsa-miR-100-5p, hsa-miR-185-5p, hsa-miR-4705, hsa-miR-515-5p, hsa-miR-93-3p, hsa-miR-98-5p, hsa-miR-449c-3p, hsa-miR-135b-3p, hsa-miR-6818-5p,
hsa-miR-329-3p, hsa-miR-3941, hsa-miR-92a-3p, hsa-miR-4662a-3p, hsa-miR-4786-3p, hsa-miR-130b-5p, hsa-miR-550b-3p, hsa-miR-5193, hsa-miR-6785-5p, hsa-miR-6890-3p, hsa-miR-5695, hsa-miR-892c-3p, hsa-miR-29a-3p, hsa-miR-3689a-3p, hsa-miR-298, hsa-miR-323a-3p, hsa-miR-3913-5p, hsa-miR-3122, hsa-miR-181b-5p, hsa-miR-135a-5p, hsa-miR-450a-1-3p, hsa-miR-3175, hsa-miR-3147, hsa-miR-6515-3p, hsa-miR-20a-5p,
hsa-miR-3929, hsa-miR-92a-1-5p, hsa-miR-6731-5p, hsa-miR-584-5p, hsa-miR-3197, hsa-miR-6871-3p, hsa-miR-4772-3p, hsa-miR-4255, hsa-miR-654-5p, hsa-miR-20b-5p, hsa-miR-7-5p, hsa-miR-320a-3p, hsa-miR-186-5p, hsa-miR-193b-3p, hsa-miR-455-3p, hsa-miR-93-5p, hsa-miR-1470, hsa-miR-130a-3p, hsa-miR-3185, hsa-miR-335-5p, hsa-miR-4693-5p, hsa-miR-548z, hsa-miR-452-5p, hsa-miR-5189-3p, hsa-miR-4789-3p,
hsa-miR-6075, hsa-miR-548d-3p, hsa-miR-1273h-5p, hsa-miR-6499-3p, hsa-miR-765, hsa-miR-6512-5p, hsa-miR-5195-5p, hsa-miR-493-5p, hsa-miR-505-3p, hsa-miR-4684-5p, hsa-miR-10a-5p, hsa-miR-4723-3p, hsa-miR-6892-3p, hsa-miR-3689c, hsa-miR-629-3p, hsa-miR-223-5p, hsa-miR-29b-3p, hsa-miR-181d-5p, hsa-miR-153-3p, hsa-miR-4478, hsa-miR-1-3p, hsa-miR-3615, hsa-miR-1281, hsa-miR-1247-3p, hsa-miR-4643,
hsa-miR-6727-3p, hsa-miR-548t-3p, hsa-miR-548c-3p, hsa-miR-4728-5p, hsa-miR-6811-3p, hsa-miR-1250-3p, hsa-miR-30c-2-3p, hsa-miR-10b-5p, hsa-miR-6792-3p, hsa-miR-593-5p, hsa-miR-22-3p, hsa-miR-27b-3p, hsa-let-7a-5p, hsa-miR-1827, hsa-miR-6134, hsa-miR-4537, hsa-miR-6728-3p, hsa-miR-6779-5p, hsa-miR-6511a-5p, hsa-miR-7154-3p, hsa-miR-7156-5p, hsa-miR-3914, hsa-miR-6766-5p, hsa-miR-6125, hsa-miR-3925-3p,
hsa-miR-6851-5p, hsa-miR-193a-5p, hsa-miR-6799-5p, hsa-miR-6749-3p, hsa-miR-363-3p, hsa-miR-1301-3p, hsa-miR-6867-5p, hsa-miR-190a-5p, hsa-miR-149-3p, hsa-miR-20a-3p, hsa-miR-216a-5p, hsa-miR-500a-3p, hsa-let-7e-5p, hsa-miR-106a-3p, hsa-miR-495-5p, hsa-miR-658, hsa-miR-19b-3p, hsa-miR-4719, hsa-miR-16-5p, hsa-miR-6516-3p, hsa-miR-6765-5p, hsa-miR-6850-3p, hsa-miR-887-5p, hsa-miR-7847-3p, hsa-miR-3924,
hsa-miR-4262, hsa-miR-199a-3p, hsa-miR-1228-5p, hsa-miR-361-3p, hsa-miR-3065-5p, hsa-miR-4676-3p, hsa-miR-4306, hsa-miR-6817-3p, hsa-miR-6777-3p, hsa-miR-4635, hsa-miR-30c-1-3p, hsa-miR-758-5p, hsa-miR-302b-5p, hsa-miR-466, hsa-miR-28-5p, hsa-miR-103a-2-5p, hsa-miR-92b-3p, hsa-miR-5011-5p, hsa-miR-25-3p, hsa-miR-3183, hsa-miR-4767, hsa-miR-4711-3p, hsa-miR-4732-3p, hsa-miR-4674, hsa-miR-382-5p,
hsa-miR-4477a, hsa-miR-665, hsa-miR-670-3p, hsa-miR-133a-3p, hsa-miR-497-3p, hsa-miR-6761-5p, hsa-miR-4259, hsa-miR-6875-3p, hsa-miR-421, hsa-miR-578, hsa-miR-132-5p, hsa-miR-616-3p, hsa-miR-192-5p, hsa-miR-6884-5p, hsa-miR-8485, hsa-miR-125b-5p, hsa-miR-297, hsa-miR-4716-5p, hsa-miR-148a-3p, hsa-miR-6847-3p, hsa-miR-215-5p, hsa-miR-2467-3p, hsa-miR-6771-3p, hsa-miR-5186, hsa-miR-30b-3p,
hsa-miR-891a-3p, hsa-miR-7106-5p, hsa-miR-25-5p, hsa-miR-3663-3p, hsa-miR-3665, hsa-miR-603, hsa-miR-339-5p, hsa-miR-190a-3p, hsa-miR-152-3p, hsa-miR-27a-3p, hsa-miR-26a-5p, hsa-miR-19a-3p, hsa-miR-1236-3p, hsa-miR-362-3p, hsa-miR-4691-5p, hsa-miR-6756-5p, hsa-miR-143-3p, hsa-miR-4753-3p, hsa-miR-4667-3p, hsa-miR-5699-3p, hsa-miR-6769b-3p, hsa-miR-6824-5p, hsa-miR-302c-3p, hsa-miR-199a-5p, hsa-miR-18b-5p,
hsa-miR-4684-3p, hsa-miR-135b-5p, hsa-miR-483-3p, hsa-miR-6883-5p, hsa-miR-6739-3p, hsa-miR-302a-5p, hsa-miR-377-3p, hsa-miR-541-3p, hsa-miR-650, hsa-miR-6873-3p, hsa-miR-367-3p
